Transcription factor: Setbp1 (SET binding protein 1)
Species: Mus musculus
Database: TFLink, small-scale evidence

Targets (1):
- Hoxa10 (homeobox A10): inferred by curator [TRRUST]; PMID 29087512, 22566606
